# Adenoma

Organism: Homo sapiens
Source: Comparative Toxicogenomics Database

Marker or mechanism genes (39):
- CTNNB1 (catenin beta 1): PMID 10223192, 10965019
- KCNJ5 (potassium inwardly rectifying channel subfamily J member 5): PMID 23913001, 23913004
- APC (APC regulator of Wnt signaling pathway): PMID 10383901, 12034317, 19092804, 30188895, 9111214
- TP53 (tumor protein p53): PMID 21946351
- AMACR (alpha-methylacyl-CoA racemase): PMID 17684125
- SELENOP (selenoprotein P): PMID 18483336
- IGF1 (insulin like growth factor 1): PMID 1611713
- BCL2L1 (BCL2 like 1): PMID 10426811
- MTRR (5-methyltetrahydrofolate-homocysteine methyltransferase reductase): PMID 17389618
- MIR690: PMID 25926378
- MIR500A (microRNA 500a): PMID 25926378
- MUC2 (mucin 2, oligomeric mucus/gel-forming): PMID 12468628
- GJA1 (gap junction protein alpha 1): PMID 16926031
- TCN2 (transcobalamin 2): PMID 17389618
- MIR497 (microRNA 497): PMID 25926378
- KRAS (KRas proto-oncogene, GTPase): PMID 10545420, 10813127, 25851810, 8761429
- PRL (prolactin): PMID 12058109, 2274009
- BCL2 (BCL2 apoptosis regulator): PMID 10223192, 10426811
- TSHR (thyroid stimulating hormone receptor): PMID 8413627
- CACNA1D (calcium voltage-gated channel subunit alpha1 D): PMID 23913001, 23913004
- ATP2A3 (ATPase sarcoplasmic/endoplasmic reticulum Ca2+ transporting 3): PMID 23913004
- ALOX5 (arachidonate 5-lipoxygenase): PMID 18927292
- SUZ12 (SUZ12 polycomb repressive complex 2 subunit): PMID 25119042
- MIR144 (microRNA 144): PMID 25926378
- MIR345 (microRNA 345): PMID 25926378
- TXNRD1 (thioredoxin reductase 1): PMID 18483336
- ABCG2 (ATP binding cassette subfamily G member 2 (JR blood group)): PMID 21544799
- AIP (AHR interacting HSP90 co-chaperone): PMID 22975028
- TRPM7 (transient receptor potential cation channel subfamily M member 7): PMID 17823441
- ATP2B3 (ATPase plasma membrane Ca2+ transporting 3): PMID 23416519
- MIR425 (microRNA 425): PMID 25926378
- MIR5112: PMID 25926378
- ATP1A1 (ATPase Na+/K+ transporting subunit alpha 1): PMID 23416519, 23913004
- RBMY1A1 (RNA binding motif protein Y-linked family 1 member A1): PMID 22073224
- GJB1 (gap junction protein beta 1): PMID 16926031
- NF1 (neurofibromin 1): PMID 25119042
- SLC19A1 (solute carrier family 19 member 1): PMID 16963246
- CYP1B1 (cytochrome P450 family 1 subfamily B member 1): PMID 11376689
- VHL (von Hippel-Lindau tumor suppressor): PMID 16061637

Therapeutic target genes (1):
- PTMA (prothymosin alpha): PMID 10822126

Identifier: MESH:D000236
